Gene set: stabilization of membrane potential (GO:0030322)
Species: Drosophila melanogaster
Database: FlyEnrichr library GO Biological Process 2018
Set type: genes annotated to a Gene Ontology biological process

Genes (14):
CG10864, CG1688, CG34396, CG42340, CG42594, CG43155, galene, Galphaq, Itpr, Ork1, sand, SERCA, Task6, Task7
